Set: TG(18:0/18:0/18:1(9Z))[iso3]
Species: Homo sapiens
Database: Harmonizome dataset HMDB Metabolites of Enzymes
Link: http://www.hmdb.ca/metabolites/HMDB05395
Set type: metabolite
Association: protein-metabolite associations by manual literature curation
Measurement: association by literature curation

Genes (30):
- APOC2 (apolipoprotein C2)
- CEL (carboxyl ester lipase)
- CES1 (carboxylesterase 1)
- CPT1A (carnitine palmitoyltransferase 1A)
- CPT1B (carnitine palmitoyltransferase 1B)
- CPT2 (carnitine palmitoyltransferase 2)
- DGAT1 (diacylglycerol O-acyltransferase 1)
- DGAT2 (diacylglycerol O-acyltransferase 2)
- GPAT3 (glycerol-3-phosphate acyltransferase 3)
- LIPA (lipase A, lysosomal acid type)
- LIPC (lipase C, hepatic type)
- LIPE (lipase E, hormone sensitive type)
- LIPF (lipase F, gastric type)
- LIPG (lipase G, endothelial type)
- LPL (lipoprotein lipase)
- MGLL (monoglyceride lipase)
- MOGAT1 (monoacylglycerol O-acyltransferase 1)
- MOGAT2 (monoacylglycerol O-acyltransferase 2)
- MOGAT3 (monoacylglycerol O-acyltransferase 3)
- MTTP (microsomal triglyceride transfer protein)
- P4HB (prolyl 4-hydroxylase subunit beta)
- PLB1 (phospholipase B1)
- PLIN4 (perilipin 4)
- PNLIP (pancreatic lipase)
- PNLIPRP1 (pancreatic lipase related protein 1)
- PNLIPRP2 (pancreatic lipase related protein 2 (gene/pseudogene))
- PNLIPRP3 (pancreatic lipase related protein 3)
- PNPLA2 (patatin like domain 2, triacylglycerol lipase)
- PNPLA3 (patatin like domain 3, 1-acylglycerol-3-phosphate O-acyltransferase)
- PNPLA4 (patatin like domain 4, phospholipase and triacylglycerol lipase)
